# presumptive scutum

Organism: Drosophila melanogaster
Source: Alliance of Genome Resources curated wild-type expression

Region of the wing disc that will develop into the scutum.

Genes expressed here (1):
- Ten-m (Tenascin major): (wandering third instar larval stage, immunohistochemistry) PMID:9142491

Further genes annotated to more specific terms (1):
sens

Identifier: FBbt:00007638
Parent terms: is a anlage; is a cuboidal/columnar epithelium; part of mesothoracic tergum primordium
Child terms with annotated genes: dorsocentral bristle sensory mother cell (1)
